# RFX8 (regulatory factor X8)

Organism: Homo sapiens
Source: ChEA3 tissue library, heart
Content: genes co-expressed with the factor in samples of this tissue

Co-expressed genes (299):
ANXA10, FBN1, NT5E, DCBLD2, CCND1, SLC1A1, AK5, AXL, IFNE, SLC4A7, IL1B, NLRP10, PAPPA, PTX3, PLAT, GPR150, ALCAM, NRIP3, TMEM200A, AHRR, ENDOD1, SLC7A5P1, RND3, AC098614.2, RP11-331F4.4,
SURF4, TWF1, LOXL3, QRFP, RGMB, RP11-439M15.1, MCFD2, MMP1, SLC35E4, SGTB, LOXL2, CSGALNACT2, SLC9D1, IFNWP19, LXN, NIBAN2, MICAL2, SGPP1, ATP8B1, ATP8B2, DSEL, THBS2, SRGN, EVA1A, PLEC,
STX1A, DOK1, XXBAC-BPG246D15.9, BMAL2, MYO1B, ADAMTS1, PAMR1, ITGA2, CHIC2, CAVIN1, HTR7, TMED2, IL1A, TMX2P1, TPBG, CFAP299, DDR2, FLNA, RP11-582E3.4, CCDC110, LAMC1, DOCK10, SNX25, SH3RF1, COL5A2,
ADAM9, ARF6, ADAMTS6, CFAP300, FRMD6, SEC23A, VGLL3, NEFM, FGF5, MYOF, SNTB1, ATL3, TWSG1, RP11-541M12.3, SLFN5, TEKTIP1, RAB8B, ATP13A3, HDLBP, SPHK1, CXCL8, SLC25A43, RGS7, CTRB2, C2CD2,
MTCL3, LMNA, STAMBPL1, EDEM3, DAW1, SOCS5, ANXA2, SERPINE1, PTGFR, SLC9A7, HTR1F, YIPF5, FOXL1, GNG12, PLOD2, FGF2, RRM2B, UGCG, FAM171B, MYH9, GALNT5, GJD3, CD44, MSC, TRPV2,
FAM114A1, ARHGEF2, LURAP1L, ANXA1, TNFRSF10B, GBE1, ASCC3, RP11-613M10.8, EDEM1, PI4K2B, ITGB1, SLC20A1, LOXL4, SEMA3C, CMKLR2, AFAP1, PNMA2, CRIM1, WDFY1, GCKR, IGF2R, GBP3, AMFR, GDF15, AP4E1,
ABCA1, IGFBP6, SMIM3, GOLGA3, DKK1, ALDH18A1, PHLDA1, QSOX1, KCND2, SBDSP1, H4C14, CRK, NGF, LGALS1, COL1A2, MSH4, NTN4, FOXB2, H2AC4, PTPRH, CA12, PAPSS2, CEP170P1, HPS3, FAS,
RNF182, CTAGE6, SLC15A4, ANKRD30BL, MET, EGFR, RGS4, PAPPA2, RXFP4, KIRREL3, DRP2, GPRIN1, H3C3, CLMP, AC004231.7, FCRLA, CDC50A, ANTXR2, TGFBI, TRAM2, SHC3, ITGA3, LPAR1, VAX2, SENP3-EIF4A1,
DAGLB, RP11-564D11.3, NPTX1, BZW1, AC090094.1, DTD2, SLC35B3, THBS1, BACH1, FMN2, ERFE, SLC2A10, IL33, CAPN2, TMSB10, H2AC14, INSYN2B, H2AC19, GSDME, NIPAL3, HAS1, SHCBP1, LRRC71, SEC61A1, ESYT1,
XPO6, GGN, ZNF560, CACNA2D1, AADACP1, PLOD1, CCL20, IRAK1, MOCOS, TAF13, TSSK5P, HIF1A, CCIN, TNFAIP6, RP13-39P12.2, CDKN1A, LRP11, ASB1, FICD, NTM, PLA2G4A, OSTF1, RPS11P5, EDA2R, GOLT1B,
POLH, SMURF2, PTGER1, PLIN3, DOK5, CLIC1, FYN, VEGFC, ERLEC1, SLC39A6, BDNF, LRRC59, RP11-463D19.2, ATP6V1A, CTTN, MFSD1, FEZF2, SLC7A11, CALU, MYH13, RP11-574F21.3, RECQL, SEL1L3, ANKRD13A, ZG16B,
TMED7, NMI, ATP10D, CLPTM1L, RNF6, GREM1, ALDH1A3, CKLF, H2AC15, EPS8, SLC26A1, COL8A1, PLK3, APH1B, TXNRD1, JOSD1, TM9SF1, GLTP, RCN3, STIMATE, AMOTL2, TRAM1, PVR, FST
